GO term: L-glutamate transmembrane transport
Species: Macaca mulatta
Database: Gene Ontology annotations
Description: The directed movement of L-glutamate across a membrane by means of some agent such as a transporter or a pore.
Identifier: GO:0015813
Parent terms: is a L-glutamate import; is a L-alpha-amino acid transmembrane transport
Child terms with annotated genes: L-glutamate import across plasma membrane (4)
Aspect: biological process
Evidence codes: IBA biological aspect of ancestor; IEA electronic annotation

Genes annotated directly (3):
- SLC1A6 (solute carrier family 1 member 6): involved in, IBA; IEA
- SLC1A4 (solute carrier family 1 member 4): involved in, IBA
- SLC1A7 (solute carrier family 1 member 7): involved in, IBA

Genes annotated directly: involved in, IEA; IBA (5):
SLC1A1, SLC25A22, SLC25A13, SLC25A12, SLC25A18

Genes annotated directly: involved in, IEA (11):
- SLC1A3 (solute carrier family 1 member 3)
- TTYH1 (tweety family member 1)
- TTYH3 (tweety family member 3)
- TTYH2 (tweety family member 2)
- SLC7A11 (solute carrier family 7 member 11)
- SLC1A2 (solute carrier family 1 member 2)
- SLC1A5 (solute carrier family 1 member 5)
- SLC17A6 (solute carrier family 17 member 6)
- SLC17A8 (solute carrier family 17 member 8)
- SLC3A1 (solute carrier family 3 member 1)
- SLC17A7 (solute carrier family 17 member 7)
